Organism: Danio rerio
Source: Alliance of Genome Resources disease annotations
Further genes annotated only to more specific terms: 1096
Evidence codes: IEA electronic annotation; TAS traceable author statement

Associated genes (35):
- gstt1a (glutathione S-transferase theta 1a): implicated via orthology, IEA based on GSTT1 (Hsa)
- si:ch73-54f23.4 (si:ch73-54f23.4): implicated via orthology, IEA based on MEFV (Hsa)
- pklr (pyruvate kinase L/R): implicated via orthology, IEA based on PKLR (Hsa)
- ugt1a7 (UDP glucuronosyltransferase 1 family, polypeptide A7): implicated via orthology, IEA based on UGT1A1 (Hsa)
- gstp1.1 (glutathione S-transferase pi 1.1): implicated via orthology, IEA based on GSTP1 (Hsa)
- b4galnt2.1 (beta-1,4-N-acetyl-galactosaminyltransferase 2 (SID blood group), tandem duplication 1): implicated via orthology, IEA based on B4GALNT2 (Hsa)
- mthfr (methylenetetrahydrofolate reductase (NAD(P)H)): implicated via orthology, IEA based on MTHFR (Hsa)
- cyb5a (cytochrome b5 type A (microsomal)): implicated via orthology, IEA based on cytb-5.1 (Cel)
- vdra (vitamin D receptor a): implicated, TAS (zf735) PMID:27705794
- ugt1b5 (UDP glucuronosyltransferase 1 family, polypeptide B5): implicated via orthology, IEA based on UGT1A1 (Hsa)
- si:ch211-114c12.5 (si:ch211-114c12.5): implicated via orthology, IEA based on MEFV (Hsa)
- bcl2l1 (BCL2 like 1): marker via orthology, IEA based on BCL2L1 (Hsa)
- ugt1a4 (UDP glucuronosyltransferase 1 family, polypeptide A4): implicated via orthology, IEA based on UGT1A1 (Hsa)
- xk (X-linked Kx blood group antigen, Kell and VPS13A binding protein): implicated via orthology, IEA based on XK (Hsa)
- gstm.2 (glutathione S-transferase mu tandem duplicate 2): implicated via orthology, IEA based on GSTM1 (Hsa)
- gbgt1l1 (globoside alpha-1,3-N-acetylgalactosaminyltransferase 1, like 1): implicated via orthology, IEA based on ABO (Hsa)
- cyb5b (cytochrome b5 type B): implicated via orthology, IEA based on cytb-5.1 (Cel)
- serpine1 (serpin peptidase inhibitor, clade E (nexin, plasminogen activator inhibitor type 1), member 1): implicated via orthology, IEA based on Serpine1 (Rno)
- pon1 (paraoxonase 1): implicated via orthology, IEA based on PON1 (Hsa)
- cyp2y3 (cytochrome P450, family 2, subfamily Y, polypeptide 3): implicated via orthology, IEA based on CYP2C19 (Hsa)
- si:zfos-411a11.2 (si:zfos-411a11.2): implicated via orthology, IEA based on CYP2C19 (Hsa)
- b4galnt2.2 (beta-1,4-N-acetyl-galactosaminyltransferase 2 (SID blood group), tandelm duplication 2): implicated via orthology, IEA based on B4GALNT2 (Hsa)
- gbgt1l9 (globoside alpha-1,3-N-acetylgalactosaminyltransferase 1, like 9): implicated via orthology, IEA based on ABO (Hsa)
- ugt1b7 (UDP glucuronosyltransferase 1 family, polypeptide B7): implicated via orthology, IEA based on UGT1A1 (Hsa)
- ugt1b3 (UDP glucuronosyltransferase 1 family, polypeptide B3): implicated via orthology, IEA based on UGT1A1 (Hsa)
- ugt1b1 (UDP glucuronosyltransferase 1 family, polypeptide B1): implicated via orthology, IEA based on UGT1A1 (Hsa)
- gstm.1 (glutathione S-transferase mu, tandem duplicate 1): implicated via orthology, IEA based on GSTM1 (Hsa)
- zgc:194990 (zgc:194990): implicated via orthology, IEA based on MEFV (Hsa)
- ugt1b2 (UDP glucuronosyltransferase 1 family, polypeptide B2): implicated via orthology, IEA based on UGT1A1 (Hsa)
- gstt1b (glutathione S-transferase theta 1b): implicated via orthology, IEA based on GSTT1 (Hsa)
- ugt1b4 (UDP glucuronosyltransferase 1 family, polypeptide B4): implicated via orthology, IEA based on UGT1A1 (Hsa)
- ugt1a5 (UDP glucuronosyltransferase 1 family, polypeptide A5): implicated via orthology, IEA based on UGT1A1 (Hsa)
- si:dkey-219e21.2 (si:dkey-219e21.2): implicated via orthology, IEA based on MEFV (Hsa)
- etv6 (ETS variant transcription factor 6): implicated via orthology, IEA based on ETV6 (Hsa)
- gstp1.2 (glutathione S-transferase pi 1.2): implicated via orthology, IEA based on GSTP1 (Hsa)

Disease: hematopoietic system disease
A disease of anatomical entity that has material basis in hematopoietic cells.
Identifier: DOID:74
Synonyms: Blood Disease; blood diseases; blood disorder; blood dyscrasia; disease of haematopoietic system; disease of hematopoietic system
Parent terms: is a disease of anatomical entity; is a Hemic and Lymphatic Diseases
Child terms with annotated genes: Kabuki syndrome (3); pancytopenia (5); blood coagulation disease (418); anemia (340); Rh isoimmunization (1); blood group incompatibility (1); bone marrow disease (389); blood protein disease (262); polycythemia (38); polyagglutination (1); Hematologic Neoplasms (605); acanthocytosis (1); leukocyte disease (342)
